Organism: Mus musculus
Source: MouseCyc, ConsensusPathDB

Genes (35):
Plcb2, Pla2g4b, Plb1, Pla2g12b, Pld6, Pla2g2e, Plcz1, Plce1, Pla2g12a, Pla2g2c, ENSMUSG00000116258, Pld3, Plch1, Pla2g5, Pld2, Plcg2, Plcd1, Pla2g4a, Pla2g6, Plcd4, Plch2, Pla2g10, Pld4, Pla2g4f, Plcb3,
Pld1, Plcb1, Pla2g4e, Pla2g2d, Pla2g2a, Pla2g4d, Pla2g2f, Plcg1, Pla2g1b, Plcd3

Pathway: phospholipases
